Organism: Mus musculus (genes given as human orthologs)
Source: Harmonizome dataset MPO Gene-Phenotype Associations
Set type: phenotype
Association: gene-phenotype associations from phenotyping studies of knockout mice
Measurement: association by various assays depending on phenotype

Genes (8):
GATA5, HIF3A, KLF3, MYO18B, PIKFYVE, RAF1, SEMA3D, TCF21

Gene list: enlarged heart right atrium
increased size of the right upper chamber of the heart (Mammalian Phenotype Ontology, MP_0008727)
Link: http://www.informatics.jax.org/searches/Phat.cgi?id=MP:0008727
